# decreased size of the cement gland

Organism: Xenopus tropicalis
Source: Xenbase phenotype annotations

An abnormal reduction in the size of the cement gland.

Genes whose perturbation gives this phenotype (1):
- trabd2a (TraB domain containing 2A): morpholino injection PMID:22726442

Identifier: XPO:0103326
Synonyms: abnormally small cement gland
